Set: ribonucleotide binding
Species: Homo sapiens
Database: Harmonizome dataset GO Molecular Function Annotations 2015
Description: Interacting selectively and non-covalently with a ribonucleotide, any compound consisting of a ribonucleoside that is esterified with (ortho)phosphate or an oligophosphate at any hydroxyl group on the ribose moiety. (Gene Ontology, GO_0032553)
Link: http://amigo.geneontology.org/amigo/term/GO:0032553
Set type: molecular function

Genes (1800):
KIF4A, TBK1, KATNAL2, MARS1, PRKCA, HSPA4, HBS1L, RAD50, AGAP2, CDK14, GBP4, MYO7B, RND3, TYW1, MAP4K1, PRKAG3, NWD1, ATP6V1A, DNAH11, ROCK2, CLCN6, KIF3B, SMC1B, TAF1, SKIC2,
SEPTIN1, PANK1, TYW1B, PTPA, LRRK2, MAP3K13, MYO7A, EPHA8, GAL3ST4, EPHA2, TEC, MMAB, CYB5R3, GPHN, PDE2A, AGAP1, AK5, CAMK1D, SUCLA2, FRK, PEAK1, SBK2, MARK4, MAK, SRPRB,
GNA13, RPS6KA6, DNAH14, ACVR1, ABCC11, TRIP13, CSNK1A1L, RHOBTB2, PCCB, PIF1, YME1L1, DNM1, FIGNL1, DDX50, PDE4B, HSP90AB1, TYRO3, WNK2, EPHA1, ATL3, ATP11A, RAP2B, PLK2, RAB2B, ATP10D,
DALRD3, ARL10, MCM4, DGKK, MAST3, RAB37, KHK, RABL2B, GBP6, RAB3B, PDK4, PSKH1, PAK1, RAB6C, ACTA1, RHOG, RHOC, ILF2, PIM1, GUCY2D, TGFBR1, NLRP3, PDE4D, ETNK1, MAP3K9,
GATC, RAB27A, GCLC, AMHR2, RP2, RND2, FGFR4, EPRS1, DNA2, ITPK1, DNAH5, ATP2C2, ATP8B1, STKLD1, GLUD1, HIPK3, DDX28, GLUD2, PTK2B, TAOK1, IDNK, ACTG2, ATP11C, LIG4, PFKFB2,
MAPKAPK5, PIM3, HCN4, NAT10, KIF21A, MYH7, FARS2, ABCC5, RAB35, ITM2B, NLRX1, PGK2, PFKP, PDS5B, RAB21, YARS1, EIF2AK2, RAP1B, PINK1, CARNS1, MAP3K11, SIK2, CDK15, KIF17, BLK,
GARS1, MYO19, MTIF2, MYH10, RHOBTB1, RET, NAXD, SGK1, CAMK2D, TARS3, JAK1, TDRD12, MERTK, GSK3B, ACTR3C, NLRP10, ADCK1, MYH7B, TOR2A, MKKS, ATP13A2, GNAI3, MSH3, CHD2, LARS1,
KIF13A, MAP4K4, DHX30, ATP2B2, NADK, EPHA3, HSPA13, CCT6A, ZRANB3, DARS2, PRKAR1B, BLM, UBE2F, NMRK2, MTRR, RAC1, MATK, RHOD, JAK3, FLAD1, ATP12A, DDX39A, CUL9, TUBA4A, NLRP12,
HK2, DHX34, PAN3, ATL2, UBE2M, PDK3, DDX46, PALM3, GUCY2C, NME9, DNM2, CAMKK2, TUBA1B, HAO1, EPHA4, RAB3A, PAICS, SRL, MDN1, RUVBL2, DYRK1A, MFN2, SIK3, ENTPD1, GTPBP3,
RAPGEF3, KIAA0232, TLK2, PANK3, HSPA9, GNL3, FDXACB1, MYLK3, H1-7, GCH1, PSTK, CNGA3, ARL1, P2RX5, CDK7, OAS2, CHD8, ACVR1B, ABCA12, CARS2, AXL, BMPR1A, GIMAP2, CKM, IFT22,
GBP2, EIF4A3, DDX3X, COASY, TTBK1, SCG5, SCYL3, RAD51, ATP2B1, MYH14, DCK, MTHFD1L, ITPKA, HS3ST5, SPG7, RAB40B, MKNK1, GNAS, CDKL5, TAOK3, TIE1, PRKCD, RAB1B, OASL, DHX32,
GRK1, GEM, ENTPD8, ARL4A, DRC11, PNPO, DDX56, NTRK2, DDR2, HSPA14, MTG2, PIM2, RAB9B, SGK2, ILK, CILK1, GTPBP6, RAB5B, MFN1, NOD2, RAB41, MX1, ATP2B4, PIK3R4, MOV10,
KARS1, PDE6H, RHOT1, NUAK1, RTCA, PRKAR1A, MAST2, GNE, UBE2E1, ARL13B, CHUK, MAPK11, PRKAG2, AK8, ARL11, TOR4A, ERCC2, PSMC6, MSH6, LMTK3, MYO1B, NME4, DNAJA4, OPA1, TUBA1A,
ABCA7, CDK18, MAPK15, TWNK, DAPK1, UBE2D3, TAOK2, SYN1, PAPSS1, SEPTIN3, STK3, HSP90AA1, IARS2, ATAD3C, PRKAG1, MSH5, MOS, BCR, RAB2A, HELZ2, GNA11, HELLS, KIFC3, INO80, RNGTT,
KIF20A, PGK1, PKM, RYK, MVK, MYO3A, HCN2, ACTB, TOR1A, STK4, KIF20B, ACTR1A, HLCS, RAPGEF2, DDX31, ALPK3, ASCC3, ADCY3, RIOK1, DDX39B, FGFR1, ACTA2, LTK, ACVRL1, ARFRP1,
HSPE1, NLRP13, MAP3K20, ZNG1C, PDK2, DPH6, PMVK, HSPA4L, IPMK, ADSS1, MAP3K10, ATP1A4, ARF4, RHEB, HFM1, HYOU1, ATL1, ACSL6, LMTK2, HSPA1L, RRAGD, KSR1, RAB33B, DDX27, DDX20,
NARS2, LANCL2, TBCK, MAP2K5, DDX60, FGR, RAC3, UBE2O, DIRAS1, MYH8, ATP5F1B, TTBK2, TGM2, PGS1, OPLAH, EPB42, ABCB9, SEPTIN12, PHKG1, ADCY8, NME6, RAD54B, RAB40C, EGFR, SEPHS1,
P2RX1, DDX47, FGFR2, KIF6, PAPOLG, EPHA5, RAB13, LRGUK, DDX41, URGCP, GIMAP6, KIF5B, STK31, UBA5, VARS1, NKIRAS1, DYNC1H1, GRK4, POMK, SLFN14, RAD51B, GTPBP2, NLRP7, VARS2, DDX54,
CDK8, MOCS3, HELQ, CDK12, TRPV1, ABCC1, OBSCN, GSK3A, NARS1, EHD2, STK35, SMC3, IRAK2, NRAS, MYO5B, RAB25, ABCB1, PIK3CB, MARK3, P2RX4, GNA14, SMARCA1, OXSR1, KIF16B, RPS6KL1,
MCM2, DCAKD, CDC42BPB, ACSBG2, RHOT2, SETX, MAPKAPK3, KSR2, TRMU, CCT2, TTK, MAP3K15, GIMAP5, UCKL1, PRKCQ, MAST4, GIMAP4, RIT1, HIPK1, MAP3K2, ABCC2, FICD, MAPK8, PRKCH, CDKL1,
PAPSS2, GNAT3, DNAH8, ATP6V1B1, MAPK10, ADCY2, ACSL3, KATNAL1, RAB29, WEE1, PSMC3, RAB39A, UBE2W, ABCG5, ACSS3, NRK, MX2, CPLANE2, HSPA12B, SEPHS2, DDX4, TUBAL3, DGKH, ATP7A, ATP2A1,
FYN, RPS6KA4, PI4KB, ROS1, NUBP2, KIF1C, MYH3, ABCC4, PDE6G, HSPA6, STK26, RUNX3, AKT3, KIF12, GPN3, MAP3K14, GUCY1A2, ATR, NIN, MAP2K3, CAMK2B, NLRC4, RAB33A, PRKX, RUVBL1,
ARHGAP35, GNL2, PI4K2B, PLK1, ABCE1, TDRD9, ACLY, DDX42, PIP5KL1, ATP2C1, NIM1K, ATP1A3, GAK, PRKG2, RAB6B, DHX37, DHODH, SPO11, FARSB, MLH3, GRK3, EIF2B2, MYO18B, KIFC1, COQ8A,
SRPK1, PSKH2, GUCY1B1, PRPS1, TRIB1, GRK7, SEPTIN7, MCM9, GLYCTK, DHX15, MYO18A, PCK2, SEPTIN11, DDX43, SMC2, PSMC4, DTYMK, PRKD3, ALPK2, BRSK1, IP6K3, MYLK, MTHFD1, TCP1, ATP13A3,
ABCC12, ACTR3, DYRK4, PARS2, ACVR1C, PEX1, PNCK, PIK3CG, RAB4A, CENPE, POR, WEE2, RHOU, MARK1, P2RX2, CHD1, RIOK2, HIPK2, ASS1, DNAH7, SRC, PAK3, VWA8, PAK2, ACSM6,
RAD51D, NIF3L1, IARS1, SEPTIN10, CACNA1B, UBE2Q1, MAPK6, TOP2A, STK17A, CAMKK1, PASK, PRKCZ, SMC1A, LATS2, NLRP6, CDK17, DRG2, DDX11, IRGQ, NPR2, MYO1F, NUBPL, KIF4B, TP53, POPDC1,
TESK1, CDKL3, DDX55, ATP2B3, YARS2, HSPA5, LYN, UBE2B, RAB18, AARS2, MAPK7, SMARCAL1, APAF1, JAK2, CHD9, MYO9A, TEP1, POPDC2, EIF2B1, ACSF2, SLFN13, RAB17, UBE2G1, ATP6V1B2, TUBB2A,
MYH13, DGKZ, ABCB10, MUSK, RAB30, MYO15A, SUPV3L1, NSF, EPHA10, RAB34, SLFN12L, RAB5C, PKN3, CLCN3, RFC1, CSNK1A1, CAMK4, PYGL, SPEG, TUBG2, PFKFB1, NOS3, ABCC3, NPR1, SHPK,
IRGC, ABCG4, KIF2B, RHOF, NEK6, TSSK2, ARL16, UBE2T, TUBA3E, G3BP1, UBE2D2, DSTYK, NEK9, ACTBL2, MOK, PDK1, KIF21B, CSNK2A1, UBE2A, GK, DDX52, FAM20B, CDC42BPA, RAB42, RAB8A,
DDX1, RBKS, ABCB8, PRPS2, RAP2C, MAPK12, UBE2K, PRAG1, SRP54, CDK4, ABCA6, ARL5C, PAK4, ACTC1, UBE2S, GRK2, MYO5A, DNAJA3, RALA, NMNAT2, HK1, NTRK1, PDGFRB, GUK1, SRPK3,
SMC4, CHST12, NMNAT3, RFC2, PRKAR2B, WARS1, FIGNL2, TUBB4B, ARF3, TUT1, CDC6, STK36, MAP2K7, DYRK1B, GUCY2F, CLCN5, NOLC1, AK2, HASPIN, TUBG1, EIF5B, EPHB6, CGAS, SNRK, ARL5A,
PCK1, RAB8B, ITPKC, TUBB8, AKT2, DHX38, STK33, ABCA3, HARS1, CTPS2, CDK13, NRBP2, CDK10, GTPBP4, UCK2, ADCK2, MAPK4, CKMT2, HSPH1, RPS6KA2, MYH9, ABL2, GUF1, GATB, SMARCA4,
EEFSEC, MAP4K3, HSPA8, CNGB3, RAB31, MAP3K3, VCP, STARD9, RAB19, VRK2, NKIRAS2, RRM1, KIF19, ABCA5, RAB38, MYO1C, PFKFB3, ACSF3, AK3, GSPT1, NLRP2, RHOA, THG1L, MAPK14, DHX58,
PRKAA2, ABCG2, RAB7B, ZNG1F, ERBB2, ATAD5, DDX51, CAMK1G, MAP3K4, RRAGB, MCMDC2, BMX, CDKL2, ATRX, PDE3A, ANKK1, SCYL1, IRGM, IFT27, NADK2, MYH1, NME3, ARF1, DDX17, ABCB5,
STYK1, SMC5, RENBP, ERAL1, MAST1, PIP5K1C, PXK, IDE, MTG1, SUCLG1, PRKDC, MLH1, GIMD1, GNAT1, CMPK1, DNM1L, NEK3, MVD, RAB40AL, SEPTIN9, WNK1, DHX9, TUBB, KIF27, PDE1A,
DGKB, PAPOLB, ABCD1, GNAT2, STRADB, MYO1G, ATP8A1, TRIO, MRAS, VRK1, ATAD2B, TRIB3, RAB24, TOR1B, CKB, NUAK2, DYNC2H1, CNGA4, MOCS1, TUBB6, ABCB6, ACACB, P2RX6, NRBP1, TUBB3,
HHAT, GCK, PFKM, RIMKLA, DDX25, EPHB3, HELB, TUBA1C, ETNK2, MTPAP, DNAH1, PDE5A, NEK10, UHMK1, RECQL4, UBE2E2, PKMYT1, RAB10, ATP8B2, NDUFA10, HUNK, BUB1, CDK11A, FLT4, SLC27A5,
CLPX, PIP4K2A, RAD54L2, MAP3K19, ARL14, MASTL, ROR1, MAP2K1, KIF1A, CHTF18, NEK1, PIP4K2C, SAR1B, DCLK2, MSH4, KIT, RRAGC, CIT, TARS1, STK17B, CCT6B, ADCY6, PIP4K2B, FASTK, ATP13A1,
TUBB4A, INSR, GNAZ, MYH11, NLRP4, AFG2A, KIF26A, TRIT1, PRKAA1, ERAS, HCN3, SRR, DDX24, DNAH12, RIOK3, KIFC2, PIK3C2A, UBE2QL1, ADCY9, DDX10, CERK, SPHK1, PFKL, STK32A, KIF18B,
MAPK3, MINK1, GMPS, ABCG1, ABCA10, ACTG1, CPS1, TRPV4, PFKFB4, AASDH, DAPK3, EPHA7, SMG1, ADCY4, GFM2, MYO1A, PSMC1, DDX3Y, EIF4A2, PTK6, UBE2G2, MYO9B, MYO16, MYO1D, BCS1L,
FBP1, NDUFA13, ABCF2, STK40, PLK5, RAB36, TK1, ABCD4, ABCC6, RAB32, HKDC1, DDX21, POLQ, RAB1A, RTEL1, PDE4A, CAD, MCCC1, NOL9, DHX40, TNK2, RAB3C, CHKA, ATP8A2, AGAP3,
VRK3, LATS1, PAK5, DMPK, LSG1, AK1, FBH1, CNGA2, EEF2, IRAK4, TMEM250, SNRNP200, IP6K1, DNAJA1, AFG1L, P2RX3, PIK3C3, IDH3G, KIF7, PFAS, SPAST, GBP1, EEF1A1, CSNK1G3, TSSK4,
AACS, LMTK1, GTPBP8, ERCC3, ABCB7, RNASEL, ULK2, NUBP1, ATP2A3, TTL, NEK5, LIMK1, DGKG, CDC7, P2RY4, GALK2, MKI67, P2RX7, ADK, ENPP1, KCNJ8, ATM, CREG2, DYRK3, ABCA1,
MYO1E, PI4K2A, RAPGEF4, EHD1, MLKL, TNK1, RAD17, MAT2A, CDC42BPG, MAP3K21, GPN2, NMUR2, GNA12, DGKE, MAPKAPK2, PIP5K1A, SYN2, KIF26B, TRANK1, SWAP70, P2RY1, DCAF1, UBE2D1, DYNC1LI1, DQX1,
GBP5, DICER1, DNAJA2, FARSA, IKBKB, STK10, OLA1, MCM5, EEF1A2, NLRP9, CLP1, ADSS2, MST1R, SARS1, REM1, ARL8B, RHEBL1, ADCY5, ABL1, KIF5C, FIGN, RHOV, CDK16, ZNG1B, VPS4B,
ATP9B, PRKG1, EHD4, TSSK1B, MAGI1, GK2, CHD7, CARS1, SRXN1, PTK2, RAD51C, RAB11A, GAL3ST3, NLRP11, ACSM1, SEPTIN8, AURKC, NADSYN1, CREG1, CDC42, TAP2, ATP13A5, AURKB, DNAH2, BRIP1,
TP53RK, ABCA8, ABCA4, ULK4, RASL11B, CCT7, ULK1, PRKACB, CIITA, THRAP3, ZAP70, ARL4C, BBS10, CDK3, RASD1, TUBB1, RPS6KA1, CLK4, RASL12, ATP5F1A, MYH15, PKLR, BUB1B, ROCK1, RHOB,
PIK3CA, ENTPD2, ARAF, NDUFV1, YTHDC2, NEK4, ABCF1, DGKA, PC, ACVR2A, WARS2, RASL10A, FLT3, WHR1, CCT8, KIF2C, RERGL, KIF3C, RABL2A, TENT2, PI4KA, DNM3, RAN, EFTUD2, PRKACA,
STK16, PAPOLA, KIF22, YES1, TARS2, PDXK, ABCC9, RAD54L, APRT, MYH4, PIP5K1B, DHX16, GIMAP8, HIPK4, NUDT16, RAB39B, ACSM4, UPF1, STK38, EPHB1, NLRP5, BAZ1B, QARS, ARL9, ARL2,
RAB14, SHPRH, VPS4A, ATP8B3, ACSS2, RALB, DNAH6, UBE2E3, N4BP2, CHEK2, STK39, KIF13B, ATP9A, DYNC1LI2, CSNK2A2, PRKCB, RRAS2, UBA2, DHX29, MAP4K2, PNKP, RPS6KB2, KIF11, NMRK1, NLRP14,
OAS1, STK24, RHOJ, ACSL5, BMPR1B, PDE6C, GNL3L, SMARCA5, GIMAP7, ADCY1, EIF4A1, GALK1, DHX36, UBA7, ATAD1, CASK, RPS6KB1, DGUOK, NEK2, DDX19A, SMCHD1, TUBB2B, ATP7B, DNAH10, NOS2,
FLT1, PKN1, GMPPB, DGKD, NLRC3, RIMKLB, PPIP5K2, ARF5, ATP1A1, MAP2K4, ITK, RFK, TSSK6, EIF2S3, DDX18, FPGT, MYO3B, ERN2, MCM7, UBA1, MAP3K5, ACVR2B, KDR, GART, MYO5C,
RAP2A, MAP3K1, ATP2A2, DHX35, UBE2I, PRKCG, NDOR1, KCNT2, RASD2, BMPR2, ADCY10, TWF2, ERBB3, CLK2, LCK, CDKL4, PDGFRA, ACSM3, TPX2, TTN, ATP11B, MYO10, FES, IP6K2, TPK1,
HCN1, KRAS, GSS, GK5, RABL6, KIF25, CAMK2A, DGKI, NUDT2, SYN3, CDK1, CHKB, RAB5A, ABCD2, AFG3L2, DYRK2, ABCF3, RASL10B, NAIP, CDK19, SRMS, AFG2B, GNL1, ACTR8, BMS1,
GNAQ, MARK2, RPS6KA3, TSSK3, TEX14, CNGB1, MCM3, SBK3, ACSL1, XRCC3, NME8, PDE11A, KCNJ11, RAB7A, XRCC2, STK25, ARHGAP5, EFL1, KIF24, KIF18A, BCKDK, ACSM2B, ALDH18A1, CLCN7, HCK,
MKNK2, PNPLA8, BTAF1, STRADA, NPTN, ABCB11, ERN1, UBE2J2, EP400, PLK3, MCCC2, ARL13A, TIMM44, KIF1B, ORC4, TKFC, RTCB, SBK1, SPAG1, PEBP1, CMPK2, RFC4, CDK2, SLFN5, KATNA1,
UCK1, MAPK13, NEK8, CSNK1D, KIF14, GUCY1A1, RRAD, BRSK2, NUGGC, RHOBTB3, SMARCAD1, DNAH3, CHST15, UBE2J1, DDX53, IRAK1, ATAD2, SEPTIN2, PLK4, CFTR, TRNT1, RTKN, SCN8A, MAP3K6, MYLK4,
MAP4K5, TRIM23, TEK, NOA1, NME1, TXK, SLC27A2, RRAS, UBE2L3, MTOR, CNGA1, OAS3, LIMK2, PIKFYVE, IGF1R, TUFM, PRKD1, SUCLG2, EIF2AK3, SLK, MAPK9, ABCC10, CDC34, ME1, NOD1,
ARHGEF5, MAT1A, RAC2, RAB15, NTPCR, DDX5, ATP5F1D, ANXA6, SLFN11, ARL4D, CLCN4, HSPE1-MOB4, ARL6, TRPM4, STK11, UBE2H, XRCC5, SEPTIN14, ATAD3A, ATP4A, CHD5, AK6, NMNAT1, ACSM5, XRCC6,
AK9, KIF23, FPGS, MAPK1, CTPS1, AGK, NEK11, SRCAP, CSNK1G1, BBS12, FER, ULK3, RIPK1, KIF9, DAPK2, ARF6, PHKG2, MELK, RECQL5, MSH2, RHOQ, ABCG8, CHD4, GTF2F2, CCT5,
TNIK, MAP2K2, RUNX2, GLUL, CDK11B, GFM1, HNRNPU, DDX60L, ORC1, MAP3K12, PTK7, LARS2, ROR2, EPHB4, HAO2, ACSBG1, IPPK, MYLK2, HRAS, DNAH9, GNAI1, CHD6, TGFBR2, INSRR, RAB22A,
RANBP17, EARS2, GNAO1, LRRK1, PIK3C2B, ARL8A, GPN1, RIPK2, PCCA, RPS6KA5, HARS2, EIF2AK1, ALPK1, UBE2D4, RABL3, NEK7, DCLK3, DHX33, KCNJ10, SMC6, HLTF, MTREX, SRPRA, ATAD3B, RAB40A,
FKBP4, CAMK2G, CDK5, HSP90B1, AKT1, CCT3, IGHMBP2, CDK6, FANCM, WRN, CLK1, RIPK3, SARS2, RAB20, PMS1, RAB26, PRKCI, HSPD1, ABCC8, EIF2AK4, EPHB2, DDR1, PRKD2, ZNG1A, HSPA12A,
GRK5, LONP2, PDIK1L, ACSM2A, STK38L, MAP3K7, WNK3, KTI12, EPHA6, GNAI2, RERG, ITPKB, PIK3C2G, ABCA13, UBE2Z, HSPA2, DDX19B, ADCY7, ALK, ORC5, TRPM6, BRAF, DDX6, NAGK, UGP2,
AK7, PSMC2, ITM2C, RECQL, RAB4B, PMS2, CCT4, PDE10A, NTRK3, DDX49, PANK4, ARL5B, PDPK1, REM2, ARFIP2, DRG1, CSNK1G2, ATP8B4, PRPS1L1, ERCC6, PKN2, STK32B, DMC1, PANK2, MCM8,
RAB23, DDX59, CLK3, DHX57, DNAJC27, ENTPD3, DIRAS3, DHX8, DARS1, TWF1, MYO6, UBE2Q2, GBP3, DDX23, ASNS, TOR3A, TUBD1, ACTR2, MAP2K6, TRPM7, CHEK1, NLRP1, PRKCE, TTF2, GRK6,
KIF2A, KIF3A, TK2, RIT2, TESK2, RAB28, CAMK1, PRP4K, GTPBP1, UBA3, RARS1, TYK2, AARS1, CDK9, BMP2K, UBE2N, RRAGA, PPIP5K1, RPS6KC1, CLPB, MYH2, RAP1A, ACOT12, MARS2, SAR1A,
FGFR3, NLRC5, ARL3, RFC5, SYK, RAB9A, ATP13A4, GNA15, CDK20, SPHK2, NLK, GIMAP1, UBE2C, PRKACG, SEPTIN6, LIG3, PBK, CCT8L2, MYH6, NME5, LONP1, UBE2U, GNAL, NAV2, CHD1L,
HK3, ABCA9, SEPTIN4, RHOH, RAB12, ACSL4, ATP10A, SEPTIN5, ACACA, ACSS1, KCNJ1, MAP3K8, NLRP8, UBA6, MAGI3, ERCC6L, MET, CNBD2, QRSL1, NVL, DCLK1, RUNX1, RASL11A, GET3, GTPBP10,
CSK, STING1, SLC22A5, CHD3, MOV10L1, WRNIP1, RIGI, PEX6, KIF15, ABCD3, ARL15, TLK1, RAB27B, PIK3CD, ATP1A2, AURKA, ACTR1B, RAF1, BTK, ABCA2, NME7, EIF5, DGKQ, RAB43, CSF1R,
ABCB4, RNF112, TUBE1, STK32C, MCM6, PSMC5, IKBKE, ERBB4, TOP2B, RASEF, RAB6A, UBE2R2, GSPT2, TAP1, CSNK2A3, SMARCA2, IRAK3, SLFNL1, LIG1, ZNG1E, RAB11B, DIRAS2, IFIH1, XYLB, TRAP1,
PAK6, PRKAR2A, FCSK, WNK4, EHD3, NOS1, ATP6AP1, RND1, MMAA, CAMKV, SLFN12, KIF5A, AAK1, SRPK2, PKDCC, ATP10B, SCYL2, ACTR3B, RARS2, GBP7, ERCC6L2, SLC22A4, RAB3D, KALRN, MIEF1
